microRNA set: Asf1b
Species: Mus musculus
Database: miEAA, miRTarBase mature

microRNAs (1):
mmu-miR-223-3p
